Disease: Sturge-Weber syndrome
Species: Xenopus laevis
Database: Alliance of Genome Resources disease annotations
Description: A vascular disease characterized by intracranial vascular anomaly, leptomeningeal angiomatosis, facial cutaneous vascular malformations, and glaucoma that has material basis in somatic mutation in the GNAQ gene on chromosome 9q21.2.
Identifier: DOID:0111563
Synonyms: angiomatosis oculoorbital-thalamic syndrome; encephalofacial angiomatosis; encephalofacial hemangiomatosis syndrome; encephalotrigeminal angiomatosis; fourth phacomatosis; leptomeningeal angiomatosis
Parent terms: is a hemangioma; is a Neurocutaneous Syndromes; is a Angiomatosis
Evidence codes: IEA electronic annotation

Associated genes (8):
- fn1.L (fibronectin 1 L homeolog): marker via orthology, IEA based on FN1 (Hsa)
- fn1.S (fibronectin 1 S homeolog): marker via orthology, IEA based on FN1 (Hsa)
- gnaq.L (guanine nucleotide binding protein (G protein), q polypeptide L homeolog): implicated via orthology, IEA based on GNAQ (Hsa)
- gnaq.S (guanine nucleotide binding protein (G protein), q polypeptide S homeolog): implicated via orthology, IEA based on GNAQ (Hsa)
- mmp2.S (matrix metallopeptidase 2 S homeolog): marker via orthology, IEA based on MMP2 (Hsa)
- mmp9.2.L (matrix metallopeptidase 9 gene 2 L homeolog): marker via orthology, IEA based on MMP9 (Hsa)
- mmp9.2.S (matrix metallopeptidase 9 gene 2 S homeolog): marker via orthology, IEA based on MMP9 (Hsa)
- mmp9.S (matrix metallopeptidase 9 gene 1 S homeolog): marker via orthology, IEA based on MMP9 (Hsa)
